N-terminal peptidyl-methionine acetylation (GO:0017196)
Caenorhabditis elegans, WormEnrichr library Coexpression Predicted GO Biological Process 2018

Set type: genes predicted for the term from their co-expression with genes already linked to it

Genes (200):
abce-1, abcf-3, acl-8, acly-2, agef-1, algn-7, alkb-8, app-1, atad-3, bckd-1B, C04H5.1, cand-1, cars-1, cct-4, cdc-48.1, cdc-48.2, cept-2, chc-1, clh-5, cogc-1, cogc-4, copa-1, copb-1, copb-2, copd-1,
copg-1, coq-5, coq-8, cox-15, cpb-1, cri-3, csr-1, cul-3, daf-31, dars-1, ddl-3, dhod-1, dis-3, disl-2, dro-1, ears-1, ech-5, eef-2, eelo-2, egl-45, eif-2Bdelta, eif-3.B, elli-1, elo-3, epg-3,
erfa-1, erfa-3, erm-1, exos-4.2, F44E7.4, F46B6.6, farl-11, fars-1, fars-3, fbf-2, fce-1, fkb-6, fln-1, gcn-1, gld-1, gly-3, gmps-1, golg-5, gpi-1, gsy-1, haf-6, hip-1, hmt-1, hsp-1, hsp-4,
hsp-6, hsp-60, hsp-90, iars-1, iars-2, ife-3, K02F3.2, K12D12.5, kars-1, kat-1, let-754, letm-1, lin-41, luc-7L3, map-2, marc-6, mars-1, men-1, mlst-8, mppa-1, mppb-1, mrp-7, mrps-15, mrps-18B, msh-6,
mtrf-1L, mtss-1, mut-14, nars-1, nmrk-1, npp-14, npp-9, nra-2, nsun-2, nud-1, nuo-5, oatr-1, odr-8, par-4, pars-1, pas-4, pas-7, pgm-1, phb-1, pigk-1, pitr-1, ppgn-1, pph-5, prde-1, prg-1,
prmt-5, psme-4, pygl-1, qns-1, R06F6.8, rabx-5, rack-1, rde-12, rme-8, rpl-11.1, rpl-14, rpl-17, rpl-24, rpl-6, rpl-7, rpl-8, rpl-9, rplp-0, rpn-1, rpn-2, rpn-5, rps-3, rps-4, rps-5, rps-7,
rpsa-1, rpt-6, rrf-3, sart-3, sdha-2, sec-23, sep-1, skih-2, smgl-1, spg-7, spl-1, sqv-4, sqv-6, sti-1, T04A8.7, T05H10.1, tars-1, tat-3, tat-5, tbcd-1, thum-1, tpi-1, tsg-101, tsn-1, tufm-1,
tufm-2, uba-1, uba-5, ubc-26, ubr-1, uso-1, vars-1, vbh-1, vha-7, vps-35, vps-54, wars-1, wrn-1, xpd-1, xpo-3, Y41D4A.4, Y45F10D.7, Y53C12B.1, Y54E10A.11, Y54E10A.6, Y54E2A.4, Y92H12BL.1, zwl-1, zyg-8, zyg-9
